microRNA set: NBEAL1
Species: Homo sapiens
Database: miEAA, miRTarBase mature

microRNAs (9):
hsa-miR-137-3p, hsa-miR-3148, hsa-miR-3156-5p, hsa-miR-3672, hsa-miR-5089-3p, hsa-miR-6864-3p, hsa-miR-7161-3p, hsa-miR-873-3p, hsa-miR-944
